Set: Montefiore syndrome
Species: Homo sapiens
Database: Enrichr library Rare Diseases GeneRIF ARCHS4 Predictions
Set type: genes associated with a disease
Resource: https://www.ncbi.nlm.nih.gov/gene/about-generif

Genes (200):
KDM5C, NUP205, NOMO1, ATN1, HUWE1, HNRNPUL1, VARS1, SLC7A1, TRAF7, PKM, HNRNPL, TAOK2, PIP5K1A, UBA1, SEPTIN9, MPRIP, SLC12A4, PLCG1, SDF4, DDB1, GBF1, MYBBP1A, CPSF1, CCAR2, SEC16A,
NPLOC4, CAD, INPPL1, INCENP, RP11-958N24.1, MYO1C, PVR, PSMD3, PCNX3, VCP, GPR107, INTS1, ASXL1, PKD1P1, IPO7, ANKRD52, SEC61A1, RAD23B, PRKCSH, LAMB2, BCAR1, LMNB2, NACC1, SHC1, POLR2A,
GALNT2, CDC42BPB, CAPN2, SYMPK, NUMA1, GTF3C1, SND1, FLNB, ACIN1, UBR4, PRPF8, PHRF1, LASP1, EIF4G1, U2AF2, SLC39A7, MCM3AP, SCAF1, CLUH, BAG6, SERPINH1, FBXL19, PRRC2B, SLC4A2, IQGAP3,
ITGB1, HDGF, CHPF2, ABL1, DHX37, FLNA, PTBP1, ACTN4, CNOT1, LAMB1, HTT, PTK7, CLIC4, INF2, HDLBP, CLTC, EXOC7, KHSRP, FKBP10, DYNC1H1, CHD4, LMNA, TAF15, UPF1, ILF3,
SRCAP, DVL3, PRKDC, SNX33, WDR1, ZDHHC5, MYH9, SELENON, RAB35, CMTR1, TRIM28, LARP1, ANAPC2, ARFGAP1, MLEC, FLII, PIEZO1, CENPB, TLN1, HNRNPU, IRAK1, SUPT6H, LMNB1, ISY1-RAB43, SMPD4,
HMGXB3, SNRNP200, COPG1, P4HB, TMEM63B, PDIA4, MGAT4B, FAM120A, CNOT12, UBE3C, PRR12, ZC3H7B, NFE2L1, CEP170B, LONP1, CTNNA1, SBF1, LAMC1, RANGAP1, RRBP1, PTPN23, BLTP2, MINK1, POM121, KPNB1,
PLXNB2, RPTOR, GATAD2A, TPM4, PLCB3, PRRC2A, LRRC59, TRRAP, SZRD1, SURF4, CARM1, PRPF19, HYOU1, AP3D1, NDST1, KIFC1, POFUT1, MYOF, CIC, EEF2, SMG5, KIRREL1, ADAM9, STRN4, PLOD1,
HCFC1, AKT1, CANX, MOGS, BCL9L, SENP3, PLXNA1, NIBAN2, CALR, TRIO, SRRM2, ERF, EIF3B, ABCC1, NOP9, ATXN2L, NCOR2, ARHGEF11, DNM2, TBC1D9B, GANAB, ITPR3, GCN1, PES1, SCRIB
